Organism: Homo sapiens
Source: Harmonizome dataset GeneRIF Biological Term Annotations
Set type: biological term
Association: gene-biological term associations from literature-supported statements describing functions of genes
Measurement: association by literature curation

Genes (11):
ABCB1, ABL1, BCR, IKZF1, POU2F1, PTPN22, RAC2, RUNX1, SLC22A1, SOCS1, SPAG9

Gene set: chronicphase
